GO term: response to salt stress
Species: Escherichia coli K-12
Database: Gene Ontology annotations
Description: Any process that results in a change in state or activity of a cell or an organism (in terms of movement, secretion, enzyme production, gene expression, etc.) as a result of a stimulus indicating an increase or decrease in the concentration of salt (particularly but not exclusively sodium and chloride ions) in the environment.
Identifier: GO:0009651
Synonyms: response to ionic osmotic stress; salinity response
Parent terms: is a response to osmotic stress
Child terms with annotated genes: hyperosmotic salinity response (3); cellular response to salt stress (2)
Aspect: biological process
Evidence codes: IMP mutant phenotype

Genes annotated directly (4):
- ftsK (cell division DNA translocase FtsK): acts upstream of or within, IMP PMID:9294448
- lepA (30S ribosomal subunit biogenesis factor LepA): acts upstream of or within, IMP PMID:21300907
- nhaA (Na(+):H(+) antiporter NhaA): involved in, IMP PMID:2555351
- uspC (universal stress protein C): involved in, IMP PMID:19101563

Further genes annotated to more specific terms (3):
proP, proQ, ubiG
